Structure: peritubular capillary
Species: Mus musculus
Database: Alliance of Genome Resources curated wild-type expression
Identifier: EMAPA:36558
Parent terms: is a renal capillary
Child terms with annotated genes: kidney outer medulla peritubular capillary (1)
Aspect: anatomical structure

Genes expressed here (2):
- Plvap (plasmalemma vesicle associated protein): (TS28, immunohistochemistry) PMID:22782339
- Efnb2 (ephrin B2): (TS28, knock-in reporter) PMID:11729236

Further genes annotated to more specific terms (1):
- Esm1 (endothelial cell-specific molecule 1)
